Organism: Candida dubliniensis CD36
Source: Gene Ontology annotations
Aspect: molecular function
Evidence codes: IEA electronic annotation

Genes annotated directly (1):
- MIH1: enables, IEA

Further genes annotated to more specific terms (3):
LTP1, PTP2, PTP3

GO term: protein tyrosine phosphatase activity
Catalysis of the reaction: protein tyrosine phosphate + H2O = protein tyrosine + phosphate.
Identifier: GO:0004725
Parent terms: is a phosphoprotein phosphatase activity
Child terms with annotated genes: non-membrane spanning protein tyrosine phosphatase activity (1); MAP kinase tyrosine phosphatase activity (2)
